Organism: Homo sapiens
Source: Probes & Drugs

Targets (18):
- ADORA1 (adenosine A1 receptor): biochemical pActivity 5.7
- ADORA3 (adenosine A3 receptor): biochemical pActivity 5.43
- ALDH1A1 (aldehyde dehydrogenase 1 family member A1): biochemical pActivity 4.65
- AMPC: biochemical pActivity 4.7
- BLM (BLM RecQ like helicase): biochemical pActivity 8.8
- CHRM1 (cholinergic receptor muscarinic 1): biochemical pActivity 5.95
- DNMT1 (DNA methyltransferase 1): inhibitor; biochemical pActivity 6.52
- DNMT3A (DNA methyltransferase 3 alpha): inhibitor; drug target
- GMNN (geminin DNA replication inhibitor): biochemical pActivity 5.5
- HBB (hemoglobin subunit beta): biochemical pActivity 5.9
- HTT (huntingtin): biochemical pActivity 4.9
- LMNA (lamin A/C): biochemical pActivity 5.5
- MTOR (mechanistic target of rapamycin kinase): cellular pActivity 6.13
- NFKB1 (nuclear factor kappa B subunit 1): biochemical pActivity 5.65
- PARP1 (poly(ADP-ribose) polymerase 1): inhibitor
- PMP22 (peripheral myelin protein 22): biochemical pActivity 4.52
- THPO (thrombopoietin): biochemical pActivity 5.5
- TP53 (tumor protein p53): biochemical pActivity 5.5

Compound: AZACITIDINE
